Organism: Caenorhabditis elegans
Source: Alliance of Genome Resources disease annotations
Evidence codes: IEA electronic annotation

Associated genes (1):
- pkc-2 (Protein kinase C;Protein kinase C-like 2): implicated via orthology, IEA based on PRKCG (Hsa), Prkcg (Mmu)

Disease: spinocerebellar ataxia 14
An autosomal dominant cerebellar ataxia that is characterized by progressive ataxia, dysarthria and dysphagia, has material basis in mutation in the PRKCG gene.
Identifier: DOID:0050964
Synonyms: PRKCG-related condition; PRKCG-RELATED DISORDERS; SCA14; spinocerebellar ataxia type 14
Parent terms: is a autosomal dominant cerebellar ataxia
